Organism: Homo sapiens
Source: Harmonizome dataset GDSC Cell Line Gene Expression Profiles
Set type: cell line
Association: gene-cell line associations by differential expression of gene across cell lines
Measurement: gene expression by microarray

High expression (262):
STAG3, RNGTT, AP3B1, GNA13, STAP1, ALOX5, EAF2, RBM6, PARN, GGA2, RAPGEF5, FCRL2, PLEKHF2, SMAD1, NIPSNAP3B, E2F5, DMXL1, CNR1, QRSL1, SWAP70, IMP4, CCDC88A, REL, RPL10A, STK17B,
EXOC1, RGS13, LAP3, AFF3, HLA-DOB, UVRAG, PTPN18, BTK, CRHBP, CLEC2D, UIMC1, GNG7, USP6NL, CD38, BMP3, TMEM131L, ELL3, MS4A1, EPM2A, SYNE2, RGS19, SGPP1, LOC202181, MCUB, EIF2AK2,
DNAJC10, ZCCHC10, TMEM131, DENND4A, EEF1B2, RAD17, IKZF3, TRANK1, APBB1IP, GTF2I, EIF1AY, SP110, IGHV1-69, PRDM2, CD37, TBC1D1, GRIP1, TNFSF8, RPL35, RPL31, SS18L2, HLA-DMB, PARP1, RPL11, KCNG2,
EIF2AK3, BACH2, RPS8, PPP2R3B, ABI1, RABGAP1L, PLEKHA2, JCHAIN, SPIB, CD180, FOXO1, KLF15, MBD4, LILRB1, MARCHF1, RACK1, MYBPC2, METAP2, RASGRP3, ETS1, SLC15A2, IFI44L, UTY, HMGN1, ESR2,
NEIL1, RPS25, RPL15, PELI1, SMARCB1, SMCHD1, TAF4B, PHF11, UQCRH, UBE2J1, ZNF318, IRF8, RAB35, CSF2RB, ATM, TRIM22, IGLV6-57, PPP3CC, MDM4, CYBB, ANP32CP, PNN, UTP3, SLC2A5, RPL3,
DKFZP586I1420, PIK3CG, NACA, THTPA, SYNE1, CD27, CD19, PPP1CC, ISG20, PRKAR2B, SEPTIN7, ADAM28, TLR7, PPM1E, HSPA4, TREX1, TBCC, BCAS4, SRSF5, SLC25A40, P2RX5, OSGEP, APPL1, RPL23, FAM3C,
SLC7A7, RBBP6, TRPC6, IRF7, NUP88, RPLP2, RNASE6, IFT57, IGL, CD72, RHOBTB2, HDAC1, RPL24, FCHSD2, IRAG2, CA6, EXOC4, NGLY1, BCL7A, BFSP2, IGLV2-14, VNN2, ARPC2, SYPL1, CXCR5,
RUBCN, DCK, AIM2, RPS13, RB1, FOXP1, GPER1, LSM5, IFI16, MKNK2, RPS7, CBLL1, HS2ST1, RPS27A, IKZF1, STK4, ADAM19, PLCL2, BTF3, RPL9, BMP7, PTMA, UBE2G1, PTPRC, PTPRCAP,
VPREB3, SLBP, RPS23, BLNK, RAB30, ZNF675, ODC1, ACADM, DOK3, GAB1, PVRIG, RPS5, HRK, CD79A, RGS9, BLK, DARS1, IGLC2, SYK, NPPA, LAT2, PCF11, MFHAS1, GPR18, FCGR2B,
CYTH4, MAG, UCP2, RPS9, RCBTB1, MPI, CD53, RHOH, TBC1D22A, JMJD1C, MEF2A, NFKB1, CKS2, TRIM25, NUMB, DLEU2, ELK4, GALK1, EIF3E, MFNG, CCL4, CD83, FZD3, SMC6, CRLF3,
TANK, CBL, MEF2B, BCL11A, DCLRE1C, SNAP23, CD52, MTMR12, OAZ1, RPL28, RPL18, MED28

Low expression (270):
ARHGEF10L, CCDC22, ACO1, HDLBP, BMPR1A, PLS3, MXRA7, GPRASP3, COL10A1, PC, MCOLN1, TSPAN6, PTHLH, TNFAIP1, CTDSPL, RPN2, SYNJ2, ANO10, ENPEP, EPAS1, CTSD, FARP1, AAK1, SLC2A4RG, CD209,
AOX1, TGFA, ST3GAL4, SFXN3, HGS, CEMIP2, ADGRA3, CERS6, NFE2L1, BCAP31, RUSC2, PIR, SGK2, YIF1A, DNAJC1, VPS37C, GLUL, PVR, COL4A5, PAK3, LAPTM4B, TXNRD3, GNS, PCSK1N, IGF2BP2,
NECTIN3, NDRG1, HEBP1, POU4F1, ITGB5, HYOU1, ABHD2, SMPDL3A, SOWAHC, KRT18, RUNDC3A, QSOX1, ATP6AP1, TDO2, LGMN, CEMIP, MBOAT7, SYNPO2, CHI3L1, GZMK, EN1, LAMP1, ATP2A2, WSB2, SEC11A,
SOX5, SMAD6, IRS2, FKRP, GPR107, PYGB, ARL4D, IL13, PAK4, RAB40B, MINPP1, CORO2B, ENAH, MMP16, PEPD, HOMER3, FNDC4, WWTR1, NOVA1, PTPRF, ARSB, RNF11, PTTG1IP, DUSP3, BAG3,
KATNIP, CTSB, RIPPLY3, SPRY2, MAPT, AVPI1, NDUFS5, GREB1L, ARHGEF17, SYNPO, ERBB2, UNC13B, NCKAP1, SELENOW, OR1G1, ACSBG2, TACC2, HABP4, ADGRB1, YES1, FKBP9, ZNF74, FBN2, GABARAPL1, DAB2,
CPVL, HAL, HHAT, SH3BP2, GBF1, PIGK, LARP6, PADI1, NAV2, HRG, GDF15, TK2, ACTN1, HSPA1B, ADGRG1, DNAH7, PBX1, RNF186, CANT1, CDH2, EN2, FABP7, AGAP1, NGRN, DIABLO,
MAPK8IP1, ZMPSTE24, SLC13A1, RNPEP, NOMO2, DUSP9, CLMN, PNPLA3, EMID1, DCSTAMP, MOCS1, TM7SF3, KIF1B, RAC3, RCN1, HMOX1, NCLN, VANGL1, ZNF410, YBX3, DOCK9, DPYSL3, PARD3, PKP2, ITGA7,
DDC, WNT5A, CEP170B, NOX5, CREB3L2, CBY1, HS1BP3, MYO7B, MAT1A, TBC1D16, G6PD, GET3, ICOS, STAU1, HACD1, OR2F2, SYNJ2BP, ADGRA2, MAP1B, DPY19L4, NT5E, NOL3, RTL8C, HEPH, BICC1,
LAMB1, CNIH4, CPE, DEAF1, RTN4, CD151, DLX2, LRP3, FCN1, UBE4B, GANAB, INHBB, TMED2, B3GAT1, MTFR1, PRKAG2, EVC, TPD52L2, PRSS23, ACTR1A, ACADL, TSPAN4, PCDHB13, PPFIA1, SEC61A2,
ATF6, HSPBP1, SEPTIN8, CRYL1, RAB2A, LRP12, PIMREG, SPR, ACOT11, ZMYND11, NOS1AP, ANXA2P3, GNAQ, NDUFS8, CTSL, SORD, PIP4K2C, RHBDF1, DGCR6L, MTAP, AP1M2, SEMA3B, OR7E19P, ZNF155, FNBP1L,
BANF1, NPTXR, PEMT, DAD1, CBR1, PTPRK, ARMCX1, DUSP1, HSPA12A, MTX1, WWC2, AHCYL1, PLAAT1, PHLDB1, CDH4, KIAA0408, CHPF, SLC27A3, SLC22A7, TRIM37

Gene set: DOHH-2
